Gene set: Pneumoconiosis
Species: Homo sapiens
Database: Harmonizome dataset DISEASES Text-mining Gene-Disease Association Evidence Scores 2025
Description: An interstitial lung disease that is caused by the inhalation of dust. (Human Disease Ontology, DOID_10316)
Set type: disease
Association: gene-disease associations from automated text-mining of biomedical literature
Measurement: association by text-mining

Genes (486):
TGFB1, IL1B, TNF, IL6, CASP1, NLRP3, HFE, ZC3H4, IL18, IFNG, APOE, HAMP, CD4, FN1, IL1A, IL10, MUC5B, IL4, CCL2, CXCL8, SFTPC, ALB, IL13, SCGB1A1, CRP,
ACE, MSLN, SMAD3, SFTPD, APP, CD8A, IL17A, SMAD2, MARCO, HMOX1, FAM13A, CTSB, SERPINA1, TLR4, NLRC4, MMP9, CALB2, AIM2, AKT1, MUC1, PYCARD, GPT, SPP1, CD68, MYD88,
ZC3H12A, TP53, HMGB1, CDH1, IL5, TIMP1, HJV, CASP3, CSF2, EFEMP1, SMAD7, STAT3, TFR2, CCN2, BCL2, IL2, SLC40A1, IL1R1, GPX3, CCL3, PIK3CG, ZNF740, PIK3CD, MMP12, PRTN3,
PIK3CB, NLRP1, GAPDH, COL1A1, PIK3CA, GPX2, FASLG, GPX7, GPX5, GPX8, CTNNB1, GPX6, JUN, TFRC, UROD, NFKB1, GSDMD, MPO, MTOR, NOX4, CTSS, MMP2, HECTD1, IL33, ACTB,
CXCL10, AGT, TLR2, PXDNL, PXDN, BECN1, MRC1, CD163, EGFR, PTGS2, CP, PPP1R13B, CGAS, CASP8, ABCA3, CXCL1, CCL18, IGF1, FOXP3, COL3A1, TNFRSF6B, HIF1A, ELANE, ELN, PTPRC,
GSTM1, ITGAM, CHIT1, SLC11A2, HLA-DRB1, TXNIP, FGF2, INS, CCL5, TXN, CHI3L1, NFE2L2, SCARB1, TOLLIP, CDKN2A, ARG1, IL1RN, OGG1, PSEN1, SEC14L3, ICAM1, MAPT, CYBB, CD274, MAPK3,
HGF, PANX1, CCR2, CYCS, SNAI1, ACE2, TERT, NPNT, CEACAM5, MSR1, CCL4, KRT5, FGF7, CD86, NLRP6, AGER, IFNB1, BAX, CD36, MMP1, NFKBIA, BAP1, STAT1, SCARB2, CASP5,
TNFRSF1A, FTH1, SFTPA2, ATG5, CD34, FAS, MMP7, CCL11, NKX2-1, F2, HP, SOX3, NLRP12, COL1A2, TLR9, EGF, SOD3, PPARG, SERPINE1, CYBRD1, IL9, NEK7, CXCL2, SLC39A14, SLC34A2,
NLRP7, ENO2, ACO1, F3, NF2, CSF3, CAV1, PIK3C3, IRF3, JAK2, EDN1, KRAS, NOD2, TTR, MAP1LC3B, WT1, FGF10, CASP9, C3, BMP7, FCGR3B, ITGAX, SFTPB, MEFV, RTEL1,
SQSTM1, PINK1, SNCA, VCAM1, PARN, IREB2, PECAM1, TLR3, TRAF6, KRT19, P2RX7, IFNA1, PDGFRB, NOTCH3, SOD2, CARD8, CFTR, MAPK8, FCGR3A, SMAD4, RHOA, BCL2L1, KEAP1, CCND1, PSEN2,
ANXA5, TGFBR1, HBE1, FGF9, EPHX1, ELMOD2, FGF18, SMPD1, HLA-DQB1, THY1, GSK3B, NOS2, LGALS3, CD44, SFTPA1, RETNLB, FGF20, ZEB1, FGF17, MAP1A, FGF22, IFI16, IL22, ARG2, FGF16,
FGF6, SIRT1, ERFE, CENPB, COL4A1, CCL7, GPT2, FGF5, ALK, CARD18, MLKL, FGF8, CTLA4, FGF4, CYBA, ATAT1, TARDBP, HSPA4, FGF3, LTA, SLC11A1, NAIP, AGTR2, CD19, CD80,
R3HDM4, PDGFB, ACO2, TGFBR2, CXCL12, FGF13, TMEM11, MYC, AHR, NPPB, GREM1, PTEN, RBM26, TADA2A, ANKRD42, HLA-DPB1, KIF18A, CDH2, SMURF2, EPO, CSF1, PDPN, ATP12A, ATP4A, FXN,
NEFL, ADA, GATA3, GPX4, TRIM21, AFP, PLAT, ANXA1, CYP1A1, RASSF1, CXCL9, B2M, RIOX2, LTF, PTGER4, NOX1, TBK1, PLG, TGFA, MB, TMEM268, SRC, NCF1, IFNA2, STING1,
STAT6, RIPK3, TNFSF11, FOS, CCK, TMPRSS6, NLRP4, CD1D, HSP90AA1, SMIM19, GSDMA, IL4R, CD40, POMC, SELE, SYK, OCSTAMP, CDIPT, REL, CXCR3, HSP90AB1, REN, CFAP73, CXCR4, ROCK1,
TBX21, TLR7, HEPH, CXCL5, HPGDS, TGFB2, MUC5AC, IKBKB, VWF, IL7, CD69, OGA, TNFAIP6, PTH, EGR1, IL17F, POSTN, THBD, LCN2, PDGFA, HLA-A, TICAM1, TUB, ZNF416, MMP13,
PYURF, HSPA1L, LEP, CAMP, MMP3, ACRV1, TNFRSF10A, DNMT1, HPRT1, PDCD1, YAP1, LOX, CD63, TMX1, TJP1, HSPB3, GSTP1, FOXK2, NLRC5, SELL, BBC3, ATF3, LAMP1, CD28, DUOX1,
ACHE, IL15, SOCS3, FOXO3, GDF15, PDE5A, XDH, GFAP, PDE6B, PDGFRA, CTSG, CD40LG, IFNA17, MAP1S, VIM, GSDME, SELP, FCGR2B, CCL17, BCHE, ESX1, FOXF1, MMP8, IFIH1, IRAK1,
LRP1, FOLH1, CTSK, FTL, HSPA1A, ERBB2, ACR, HBEGF, IAPP, PRDX1, CFAP157, EPCAM, MAPK1, ITM2B, ATP11A, GSR, NQO1, SIGMAR1, TMC6, SRF, CHUK, APCS, MAP1B, CXCR2, GAS6,
S100A4, PRKN, NAPSA, RIPK1, BACE1, TNFRSF25, MAVS, CHIA, DPP9, TFEB, NCF4
